Psychoses, Substance-Induced
Homo sapiens, Harmonizome dataset DisGeNET Gene-Disease Associations

Link: https://www.disgenet.org/browser/0/1/0/C0033941
Set type: disease
Association: gene-disease associations curated from genetic association studies
Measurement: genetic association by data aggregation from genome-wide association and other genetic association studies

Genes (17):
- ACE (angiotensin I converting enzyme)
- ADORA2A (adenosine A2a receptor)
- AKT1 (AKT serine/threonine kinase 1)
- CAMK2B (calcium/calmodulin dependent protein kinase II beta)
- ESR1 (estrogen receptor 1)
- GRM2 (glutamate metabotropic receptor 2)
- GSTP1 (glutathione S-transferase pi 1)
- HTR1A (5-hydroxytryptamine receptor 1A)
- HTR6 (5-hydroxytryptamine receptor 6)
- NPY1R (neuropeptide Y receptor Y1)
- OPRM1 (opioid receptor mu 1)
- PHB1 (prohibitin 1)
- PICK1 (protein interacting with PRKCA 1)
- RGS9 (regulator of G protein signaling 9)
- SLC6A3 (solute carrier family 6 member 3)
- SNCA (synuclein alpha)
- SOD2 (superoxide dismutase 2)
